Organism: Rattus norvegicus
Source: Rat Genome Database disease ontology annotations
Evidence codes: ISO sequence orthology; ISS sequence or structural similarity

Genes annotated directly (1):
- Nmnat1 (nicotinamide nucleotide adenylyltransferase 1): ISO from CTD; ISO from OMIM; ISO from ClinVar PMID:16199547; 1 more

Disease: Leber congenital amaurosis 9
A Leber congenital amaurosis that has material basis in mutation in the NMNAT1 gene on chromosome 1p36.
Identifier: DOID:0110005
Synonyms: amaurosis congenita of Leber, type 9; LCA9; Leber congenital amaurosis, type 9
Parent terms: is a autosomal recessive disease; is a Leber congenital amaurosis
